Organism: Mus musculus
Source: DIANA-TarBase v9

Targets supported by HITS-CLIP (1):
Macf1

microRNA: mmu-miR-374c-3p
